GO term: positive regulation of vascular endothelial cell proliferation
Species: Canis lupus familiaris
Database: Gene Ontology annotations
Description: Any process that activates or increases the frequency, rate or extent of vascular endothelial cell proliferation.
Identifier: GO:1905564
Synonyms: up regulation of vascular endothelial cell proliferation; up-regulation of vascular endothelial cell proliferation; upregulation of vascular endothelial cell proliferation
Parent terms: is a positive regulation of endothelial cell proliferation; is a regulation of vascular endothelial cell proliferation
Regulates: positively regulates vascular endothelial cell proliferation
Aspect: biological process
Evidence codes: IEA electronic annotation

Genes annotated directly: involved in, IEA (8):
PDPK1, HMGB1, IGF2, SIRT6, PLCG1, AKT3, SP1, ITGA4
